Disease: congenital disorder of glycosylation type IIh
Species: Rattus norvegicus
Database: Rat Genome Database disease ontology annotations
Description: A congenital disorder of glycosylation type II that has material basis in a mutation of the COG8 gene on chromosome 16q22.1.
Identifier: DOID:0070260
Synonyms: carbohydrate deficient glycoprotein syndrome type IIh; CDG2H; CDG IIh; CDGIIH; CDG IIIH; COG8-CDG
Parent terms: is a congenital disorder of glycosylation type II; is a autosomal recessive disease
Evidence codes: ISO sequence orthology

Genes annotated directly (1):
- Cog8 (component of oligomeric golgi complex 8): ISO from CTD; ISO from OMIM; ISO from ClinVar PMID:17331980
